Organism: Candida albicans SC5314
Source: Gene Ontology annotations
Aspect: molecular function
Evidence codes: IBA biological aspect of ancestor

Genes annotated directly (1):
- CAALFM_CR00110WA (uncharacterized protein): enables, IBA

GO term: deubiquitinase activator activity
Binds to and increases the activity of a deubiquitinase.
Identifier: GO:0035800
Parent terms: is a peptidase activator activity
